Organism: Homo sapiens
Source: DisGeNET, curated associations
Class: Disease or Syndrome

Associated genes (16):
- AGER (advanced glycosylation end-product specific receptor): score 0.30; CTD; 1 papers
- CACNA2D1 (calcium voltage-gated channel auxiliary subunit alpha2delta 1): score 0.30; CTD; 4 papers
- CYP17A1 (cytochrome P450 family 17 subfamily A member 1): score 0.30; CTD; 1 papers
- GFRA1 (GDNF family receptor alpha 1): score 0.30; CTD; 1 papers
- GRM5 (glutamate metabotropic receptor 5): score 0.30; CTD; 1 papers
- HMGB1 (high mobility group box 1): score 0.30; CTD; 1 papers
- HTR2C (5-hydroxytryptamine receptor 2C): score 0.30; CTD; 1 papers
- NTRK1 (neurotrophic receptor tyrosine kinase 1): score 0.30; CTD; 1 papers
- OPRM1 (opioid receptor mu 1): score 0.30; CTD; 2 papers
- PRKG1 (protein kinase cGMP-dependent 1): score 0.30; CTD; 1 papers
- SCN9A (sodium voltage-gated channel alpha subunit 9): score 0.30; CTD; 1 papers
- SCN10A (sodium voltage-gated channel alpha subunit 10): score 0.30; CTD; 1 papers
- TAC1 (tachykinin precursor 1): score 0.30; CTD; 1 papers
- TNF (tumor necrosis factor): score 0.30; CTD; 1 papers
- CXCR4 (C-X-C motif chemokine receptor 4): score 0.30; CTD; 1 papers
- GAL (galanin and GMAP prepropeptide): score 0.30; CTD; 1 papers

Disease: Neuralgia, Supraorbital
UMLS: C0038870
